GO term: positive regulation of regulation of vascular associated smooth muscle cell membrane depolarization
Species: Rattus norvegicus
Database: Gene Ontology annotations
Description: Any process that activates or increases the frequency, rate or extent of regulation of vascular smooth muscle cell membrane depolarization.
Identifier: GO:1904199
Synonyms: positive regulation of regulation of vascular smooth muscle cell membrane depolarization; up regulation of regulation of vascular smooth muscle cell membrane depolarization; up-regulation of regulation of vascular smooth muscle cell membrane depolarization; upregulation of regulation of vascular smooth muscle cell membrane depolarization
Parent terms: is a positive regulation of membrane depolarization
Regulates: positively regulates regulation of vascular associated smooth muscle cell membrane depolarization
Aspect: biological process
Evidence codes: IMP mutant phenotype

Genes annotated directly (1):
- Trpm4 (transient receptor potential cation channel, subfamily M, member 4): involved in, IMP PMID:20826763
